McCune Albright syndrome
Rattus norvegicus, Alliance of Genome Resources disease annotations

A syndrome that is characterized by polyostotic fibrous dysplasia, precocious puberty, and café-au-lait spots and has material basis in spontaneous post zygotic missense mutation at ARG201 or Gln227 of the GNAS gene during embryogenesis.

Identifier: DOID:1858
Synonyms: Albright's disease; Albright's disease of bone; Albright's syndrome; Albright's syndrome with precocious puberty; Albright-Mccune-Sternberg syndrome; Albright-Sternberg syndrome
Parent terms: is a autosomal genetic disease; is a syndrome; is a Fibrous Dysplasia of Bone
Evidence codes: IEA electronic annotation

Associated genes (17):
- Gna12 (G protein subunit alpha 12): implicated via orthology, IEA based on GPA1 (Sce)
- Gnal (G protein subunit alpha L): implicated via orthology, IEA based on GPA1 (Sce)
- Gnaz (G protein subunit alpha z): implicated via orthology, IEA based on GPA1 (Sce)
- Gna14 (G protein subunit alpha 14): implicated via orthology, IEA based on GPA1 (Sce)
- Gnai3 (G protein subunit alpha i3): implicated via orthology, IEA based on GPA1 (Sce)
- Gnas (GNAS complex locus): implicated via orthology, IEA based on GNAS (Hsa)
- Gnaq (G protein subunit alpha q): implicated via orthology, IEA based on GPA1 (Sce)
- Gnai1 (G protein subunit alpha i1): implicated via orthology, IEA based on GPA1 (Sce)
- Gnai2 (G protein subunit alpha i2): implicated via orthology, IEA based on GPA1 (Sce)
- Gnao1 (G protein subunit alpha o1): implicated via orthology, IEA based on GPA1 (Sce)
- Gna11 (G protein subunit alpha 11): implicated via orthology, IEA based on GPA1 (Sce)
- Gna15 (G protein subunit alpha 15): implicated via orthology, IEA based on GPA1 (Sce)
- Gnat2 (G protein subunit alpha transducin 2): implicated via orthology, IEA based on GPA1 (Sce)
- Igfbp3 (insulin-like growth factor binding protein 3): marker via orthology, IEA based on IGFBP3 (Hsa)
- Gna13 (G protein subunit alpha 13): implicated via orthology, IEA based on GPA1 (Sce)
- Gnat3 (G protein subunit alpha transducin 3): implicated via orthology, IEA based on GPA1 (Sce)
- Gnat1 (G protein subunit alpha transducin 1): implicated via orthology, IEA based on GPA1 (Sce)
